Gene set: PMC10134351-CAM4-12-9024-s014.xlsx-Up-TABLE S3 Differential Expression Genes DEGs Identified By Using The RRA Software Package
Species: Homo sapiens
Database: Enrichr library Rummagene signatures
Study: PMC10134351
Set type: gene sets mined from supplementary tables of open-access papers
Resource: https://rummagene.com/

Labelled up (123):
- ABCC2 (ATP binding cassette subfamily C member 2)
- ADAMTS1 (ADAM metallopeptidase with thrombospondin type 1 motif 1)
- ADAMTS5 (ADAM metallopeptidase with thrombospondin type 1 motif 5)
- ADGRG6 (adhesion G protein-coupled receptor G6)
- ALDH1A1 (aldehyde dehydrogenase 1 family member A1)
- ALDH2 (aldehyde dehydrogenase 2 family member)
- ANKRD1 (ankyrin repeat domain 1)
- ANXA1 (annexin A1)
- ANXA3 (annexin A3)
- AXL (AXL receptor tyrosine kinase)
- C3 (complement C3)
- CALCA (calcitonin related polypeptide alpha)
- CALD1 (caldesmon 1)
- CAV1 (caveolin 1)
- CCL2 (C-C motif chemokine ligand 2)
- CCL20 (C-C motif chemokine ligand 20)
- CD55 (CD55 molecule (Cromer blood group))
- CEACAM21 (CEA cell adhesion molecule 21)
- COL1A2 (collagen type I alpha 2 chain)
- CRIM1 (cysteine rich transmembrane BMP regulator 1)
- CRIP2 (cysteine rich protein 2)
- CT45A1 (cancer/testis antigen family 45 member A1)
- CT45A10 (cancer/testis antigen family 45 member A10)
- CT45A2 (cancer/testis antigen family 45 member A2)
- CT45A3 (cancer/testis antigen family 45 member A3)
- CT45A5 (cancer/testis antigen family 45 member A5)
- CT45A6 (cancer/testis antigen family 45 member A6)
- CT45A7 (cancer/testis antigen family 45 member A7)
- CT45A8 (cancer/testis antigen family 45 member A8)
- CT45A9 (cancer/testis antigen family 45 member A9)
- DCLK1 (doublecortin like kinase 1)
- DOCK10 (dedicator of cytokinesis 10)
- DSG2 (desmoglein 2)
- ELOVL4 (ELOVL fatty acid elongase 4)
- EMP1 (epithelial membrane protein 1)
- ENC1 (ectodermal-neural cortex 1)
- EREG (epiregulin)
- FAM107A (family with sequence similarity 107 member A)
- FGF2 (fibroblast growth factor 2)
- FOXD1 (forkhead box D1)
- FOXF2 (forkhead box F2)
- GBP1 (guanylate binding protein 1)
- GBP2 (guanylate binding protein 2)
- GBP3 (guanylate binding protein 3)
- HEY1 (hes related family bHLH transcription factor with YRPW motif 1)
- HOXC13 (homeobox C13)
- HSPA2 (heat shock protein family A (Hsp70) member 2)
- IFI27 (interferon alpha inducible protein 27)
- IFI27L1 (interferon alpha inducible protein 27 like 1)
- IFI27L2 (interferon alpha inducible protein 27 like 2)
- IFI44 (interferon induced protein 44)
- IFIT2 (interferon induced protein with tetratricopeptide repeats 2)
- IGFBP6 (insulin like growth factor binding protein 6)
- IL18 (interleukin 18)
- IL1A (interleukin 1 alpha)
- IL1B (interleukin 1 beta)
- IL6 (interleukin 6)
- INPP4B (inositol polyphosphate-4-phosphatase type II B)
- JAG1 (jagged canonical Notch ligand 1)
- KCNJ16 (potassium inwardly rectifying channel subfamily J member 16)
- KCNJ2 (potassium inwardly rectifying channel subfamily J member 2)
- KIF5C (kinesin family member 5C)
- KLF2 (KLF transcription factor 2)
- KRT18 (keratin 18)
- LIPG (lipase G, endothelial type)
- LITAF (lipopolysaccharide induced TNF factor)
- LOX (lysyl oxidase)
- LOXL1 (lysyl oxidase like 1)
- LOXL2 (lysyl oxidase like 2)
- MAL (mal, T cell differentiation protein (MAL blood group))
- MAP4K2 (mitogen-activated protein kinase kinase kinase kinase 2)
- MCUB (mitochondrial calcium uniporter dominant negative subunit beta)
- MME (membrane metalloendopeptidase)
- MMP1 (matrix metallopeptidase 1)
- MNDA (myeloid cell nuclear differentiation antigen)
- MSLN (mesothelin)
- MT1X (metallothionein 1X)
- MT2A (metallothionein 2A)
- NELL2 (neural EGFL like 2)
- NFIB (nuclear factor I B)
- NIBAN1 (niban apoptosis regulator 1)
- NT5E (5'-nucleotidase ecto)
- OSMR (oncostatin M receptor)
- PCSK5 (proprotein convertase subtilisin/kexin type 5)
- PDE4B (phosphodiesterase 4B)
- PDGFC (platelet derived growth factor C)
- PDLIM1 (PDZ and LIM domain 1)
- PLAU (plasminogen activator, urokinase)
- PSMB8 (proteasome 20S subunit beta 8)
- PSMB9 (proteasome 20S subunit beta 9)
- PTGER2 (prostaglandin E receptor 2)
- PTGR1 (prostaglandin reductase 1)
- PTPRK (protein tyrosine phosphatase receptor type K)
- PYHIN1 (pyrin and HIN domain family member 1)
- QPRT (quinolinate phosphoribosyltransferase)
- RAB32 (RAB32, member RAS oncogene family)
- RIGI (RNA sensor RIG-I)
- RND3 (Rho family GTPase 3)
- RRM2 (ribonucleotide reductase regulatory subunit M2)
- S100A10 (S100 calcium binding protein A10)
- SALL1 (spalt like transcription factor 1)
- SCG2 (secretogranin II)
- SERPINA3 (serpin family A member 3)
- SERPINE1 (serpin family E member 1)
- SERPINE2 (serpin family E member 2)
- SGCE (sarcoglycan epsilon)
- SRGN (serglycin)
- SRPX (sushi repeat containing protein X-linked)
- STAG3 (STAG3 cohesin complex component)
- STARD13 (StAR related lipid transfer domain containing 13)
- STAT4 (signal transducer and activator of transcription 4)
- TACC1 (transforming acidic coiled-coil containing protein 1)
- TFPI2 (tissue factor pathway inhibitor 2)
- TGFBI (transforming growth factor beta induced)
- TGFBR2 (transforming growth factor beta receptor 2)
- TGM2 (transglutaminase 2)
- TIMP2 (TIMP metallopeptidase inhibitor 2)
- TM4SF1 (transmembrane 4 L six family member 1)
- TMEM35A (transmembrane protein 35A)
- TPM2 (tropomyosin 2)
- UST (uronyl 2-sulfotransferase)
- XCL1 (X-C motif chemokine ligand 1)
- XCL2 (X-C motif chemokine ligand 2)
